SGCZ (Homo sapiens): relations recorded in curated interaction databases

SGCZ interacts with ACACA (IntAct/BioGRID) [PMID 26186194, 28514442]; ADGRE5 (BioGRID) [PMID 33961781]; ATP5F1B (IntAct/BioGRID) [PMID 28514442]; ATP5F1C (BioGRID) [PMID 33961781]; ATP5F1D (BioGRID) [PMID 33961781]; ATP5IF1 (BioGRID) [PMID 33961781]; ATP5PB (IntAct/BioGRID) [PMID 26186194, 28514442, 33961781]; ATP5PD (BioGRID) [PMID 33961781]; CERS2 (BioGRID) [PMID 33961781]; CNNM4 (BioGRID) [PMID 33961781]; DAGLB (BioGRID) [PMID 26186194]; DMD (HPRD) [PMID 12189167]; FAM241A (IntAct/BioGRID) [PMID 26186194, 28514442, 33961781]; FAM241B (BioGRID) [PMID 33961781]; GK (BioGRID) [PMID 26186194]; GNPTAB (IntAct/BioGRID) [PMID 26186194, 28514442, 33961781]; GNPTG (BioGRID) [PMID 33961781]; HARS1 (IntAct/BioGRID) [PMID 26186194, 28514442, 33961781]; KDSR (BioGRID) [PMID 33961781]; LPGAT1 (BioGRID) [PMID 33961781]; LRRC8E (BioGRID) [PMID 33961781]; NCLN (BioGRID) [PMID 33961781]; NOMO1 (BioGRID) [PMID 33961781]; PLXNA4 (BioGRID) [PMID 33961781]; RANGRF (IntAct/BioGRID) [PMID 26186194, 28514442, 33961781].
SGCZ interacts with REEP5 (IntAct/BioGRID) [PMID 26186194, 28514442, 33961781]; RTN4 (IntAct/BioGRID) [PMID 26186194, 28514442, 33961781]; SGCB (IntAct/BioGRID/HPRD) [PMID 12189167, 26186194, 28514442, 32296183, 33961781]; SMIM3 (IntAct/BioGRID) [PMID 32296183]; SP3 (IntAct/BioGRID) [PMID 26186194, 28514442, 33961781]; YIF1B (BioGRID) [PMID 33961781].
SGCZ is in a complex with DAG1 (IntAct) [PMID 14681455, 19899002, 29068540]; DMD (IntAct) [PMID 14681455, 19899002, 29068540]; DTNB (IntAct) [PMID 14681455, 19899002, 29068540]; SGCE (IntAct) [PMID 14681455, 19899002, 29068540]; SNTA1 (IntAct) [PMID 14681455, 19899002, 29068540]; SNTG1 (IntAct) [PMID 14681455, 19899002, 29068540].